# post-mRNA release spliceosomal complex

Organism: Candida albicans SC5314
Source: Gene Ontology annotations
Aspect: cellular component
Evidence codes: IBA biological aspect of ancestor; IEA electronic annotation

A spliceosomal complex that is formed following the release of the spliced product from the post-spliceosomal complex and contains the excised intron and three snRNPs, either U2 or U12, U5, and either U6 or U6atac.

Genes annotated directly: part of, IEA (13):
CAALFM_C102900CA, CAALFM_C503110CA, SMD2, SMX2, SME1, BUD31, CAALFM_C103370WA, SMB1, CAALFM_C210810WA, HSP60, PRP19, CAALFM_C111280WA, SMD3

Genes annotated directly: part of, IBA (4):
- CAALFM_C102090CA (uncharacterized protein)
- CAALFM_C303330CA (uncharacterized protein)
- ISY1 (Isy1p)
- SYF1

Identifier: GO:0071014
Parent terms: is a spliceosomal complex
Child terms with annotated genes: U2-type post-mRNA release spliceosomal complex (2)
